microRNA set: negative regulation of insulin-like growth factor receptor signaling pathway (GO:0043569)
Species: Homo sapiens
Database: miEAA, GO Annotations mature

microRNAs (2):
hsa-miR-1-3p, hsa-miR-29c-5p
